# HP_ABNORMAL_RESPONSE_TO_INSULIN_TOLERANCE_TEST

Organism: Homo sapiens
Source: MSigDB 2026.2.Hs, Human Phenotype Ontology

Abnormal response to insulin tolerance test. An anomalous response to the insulin tolerance test (ITT), in which insulin is administered intravenously and blood glucose and potentially other compounds are measured at intervals. Insulin administration is intended to induce extreme hypoglycemia (bloodgluoce below 40 mg/dl), which in turn induces release of adrenocorticotropic hormone (ACTH) and growth hormone (GH). ACTH induces the adrenal gland to release cortisol, which together with GH opposes the action of insulin on the blood glucose level. []

Members (9):
GHRHR LHX4 MC2R MRAP NNT OTX2 POU1F1 STAR TXNRD2

Exact source: HP:0031075
